Organism: Homo sapiens
Source: Enrichr library Rare Diseases AutoRIF ARCHS4 Predictions
Set type: genes associated with a disease
Resource: https://amp.pharm.mssm.edu/geneshot/

Genes (200):
NFKB2, TICAM1, STX11, ARAP1, NCKAP1L, KHNYN, TNFRSF14, THEMIS2, STAB1, CHMP4B, ARHGEF11, DOT1L, RAB35, GAA, TPCN1, TBC1D2B, SUN2, CYP27A1, SBNO2, CD40, AOX1, SIRPA, GRK2, LILRB2, NINJ1,
TNFRSF1B, ANXA11, TMBIM1, PSAP, SLC43A2, RXRA, C1QC, TMEM127, ARHGAP4, CEBPB, TCIRG1, TOM1, CD163, EMILIN2, MVP, NR5A1, GNS, OGFR, ITGAX, ZC3H12A, NOD2, LILRB3, CTDSP1, CYTH1, SELENOP,
RAB20, IRF5, ISY1-RAB43, PRKCD, RELB, FURIN, SH3BP1, C4B, TYK2, CH507-9B2.1, HLA-A, RAPGEF1, VASP, TNIP1, MOGS, MAP3K11, DHX58, MGAT1, CCR5, FOXO4, SLC15A3, PILRA, ICAM1, PLEKHO1, UNC93B1,
MMP19, BCL3, MAN2B1, DPP7, GRAMD1A, CD4, NFKB1, EPHX1, PLEKHM2, C2, PIK3R5, IL1RN, TGFB1, TYMP, RHOG, AP5B1, MYO9B, STAT5A, SQOR, TEP1, CMTR1, H6PD, MYO1G, LAMP1, POR,
PLAUR, RPS6KA1, STAR, CYTH4, SOCS1, FLVCR2, CSF1R, CTSZ, FDX1, SCARB1, CTSD, GRN, AMPD3, GMIP, SECTM1, TMEM259, LILRB4, SIGLEC9, LITAF, LAPTM5, TRIM25, TRAF1, PIK3AP1, CYP17A1, OSCAR,
SLC38A10, EHBP1L1, ARHGEF2, FBRS, NADK, TNFAIP2, PARP12, PFKFB3, CTSH, HELZ2, UPF1, NCF2, PTPN1, PPP6R1, NUCB1, CD68, ARHGAP27, GPR84, USF2, MAP3K5, STXBP2, FOSL2, SIGLEC1, ELL, CSK,
SPI1, ABCD1, PLEKHO2, CCR1, STAT6, EFHD2, CD274, TAP1, FMNL1, WDR81, GNAI2, IL10RA, GBP2, STK40, ANAPC2, SULT2A1, SLAMF7, PARP10, LYN, ZNF710, SLC8B1, GRINA, CREG1, KCNQ1, ELF4,
GAK, RNF19B, MAPKAPK2, MOB3C, HCK, EHD1, KLF13, LILRB1, TLR2, DNM2, CLCN7, CYP11A1, FCGRT, ACSL1, ADORA2A, LGALS9, PIM3, IFNGR2, NFKBIE, CYBA, C1QA, SRC, TFEB, SOCS3, IFI30

Gene set: Hypoadrenalism
